Organism: Escherichia coli K-12
Source: Gene Ontology annotations
Aspect: biological process
Evidence codes: IEA electronic annotation; IMP mutant phenotype

Genes annotated directly (2):
- fimB (Type 1 fimbriae regulatory protein FimB): acts upstream of or within, IMP PMID:2874022 | involved in, IEA
- fimE (regulator for fimA): acts upstream of or within, IMP PMID:2874022 | involved in, IEA

Genes annotated directly: involved in, IEA (27):
fliZ, insD1, insD2, insD3, insD4, insD5, insD6, insF1, insF2, insF3, insF4, insF5, insI1, insI2, insI3, insK, intA, intD, intE, intF, intR, intS, intZ, rpoH, xerC,
xerD, yagA

Complexes and other annotated entities (1):
- XerCD site-specific tyrosine recombinase complex: involved in, IEA

GO term: DNA integration
The process in which a DNA segment is incorporated into another, usually larger, DNA molecule such as a chromosome.
Identifier: GO:0015074
Parent terms: is a DNA metabolic process
